Organism: Mus musculus
Source: DoRothEA, low-confidence levels D and E
Confidence scale: A (highest, curated) to E (lowest, predicted from motifs or co-expression)

Confidence E, positive mode of regulation (919):
1110038F14Rik, 1110065P20Rik, 1600014C10Rik, 1700123O20Rik, 1810055G02Rik, 2210016L21Rik, 2310022A10Rik, 2510039O18Rik, 5031439G07Rik, 5730409E04Rik, Aar2, Aars1, Abca5, Abcb8, Abcc1, Abcd1, Abcf2, Abhd17a, Abl1, Acaca, Acly, Acot1, Acot2, Acot3, Acot5,
Acot7, Actl10, Actr1a, Adissp, Adrm1, Akt1, Akt1s1, Aldh16a1, Alg3, Alyref, Alyref2, Alyreffm1, Ano8, Antkmt, Ap1b1, Ap1m1, Ap2a1, Ap2a2, Ap2m1, Ap3d1, Ap5b1, Apex2, Aprt, Arf1, Arf3,
Arfrp1, Arhgap35, Arhgdia, Arhgef18, Armc5, Armc6, Asb6, Atad3a, Atg9a, Atn1, Atp13a1, Atp13a2, Atp6v0d1, Atxn2l, Atxn7l3, Aurkaip1, Axin1, B2m, B3galt6, B3gat3, B4galt2, B4galt7, Bag6, Bap1, Bcar1,
Bckdk, Bcl2l2, Bcl7b, Bcl9l, Bcr, Bicra, Bltp2, Bmp1, Bok, Bop1, Bpnt2, Brd3os, Brd4, Brpf1, Btbd2, Bysl, C1qbp, Cabin1, Cactin, Cad, Camk1, Camta2, Cant1, Capn15, Carm1,
Cbarp, Cbx6, Ccar2, Ccdc107, Ccdc124, Ccdc137, Ccdc186, Ccdc28a, Ccdc85b, Ccdc86, Ccdc97, Ccm2, Ccnq, Cct3, Cct5, Cct7, Cd2bp2, Cdc42ep1, Cdk11b, Cdk4, Cdr2l, Cenpb, Cep170b, Cep89, Cfap157,
Cfl1, Cherp, Chmp1a, Chmp5, Chmp6, Chmp7, Chpf, Chpf2, Chst14, Ciapin1, Cic, Cisd3, Clcn7, Clec16a, Clpb, Clpp, Clptm1, Clptm1l, Cltb, Cluh, Cnp, Coa4, Col4a2, Colgalt1, Commd5,
Comt, Cope, Copg1, Cramp1, Creb3, Creld2, Csnk1g2, Csrnp2, Ctbp1, Ctdnep1, Ctdp1, Ctps1, Cttn, Ctu1, Ctu2, Cuedc1, Cuedc2, Cul1, Cybc1, Cyren, Dab2ip, Daxx, Dazap1, Dbn1, Dbndd2,
Dda1, Ddx19a, Ddx19b, Ddx39a, Ddx49, Ddx54, Deaf1, Dedd, Dennd1a, Dennd4b, Desi1, Dgkq, Dgkz, Dhx30, Dhx34, Dhx37, Dimt1, Dlg4, Dlgap4, Dmac2, Dmwd, Dnaaf5, Dnaja3, Dnajc11, Dnajc5,
Dnmt1, Dohh, Dot1l, Dph2, Dpm2, Dpp3, Dpp9, Drap1, Drg2, Dus3l, Dusp23, Dvl1, Dvl3, E2f4, E2f6, E4f1, Ebna1bp2, Ece2, Eef1d, Eef2kmt, Eefsec, Eftud2, Ehmt1, Ei24, Eif3b,
Eif4g1, Eif6, Elac2, Elavl1, Elfn1, Elk1, Emc10, Emc6, Emilin1, Eml3, Endog, Entr1, Entrep3, Epn1, Eps15l1, Eri3, Esrra, Ess2, Evi5l, Exosc4, Extl3, Faap100, Fam174c, Fam193a, Fam20c,
Fam219a, Fam222b, Fam89b, Farsa, Fasn, Fbrs, Fbrsl1, Fbxl18, Fbxl19, Fbxl8, Fbxo46, Fbxw5, Fcho2, Fiz1, Fjx1, Fkrp, Flad1, Flii, Flot1, Foxk2, Foxp4, Fpgs, Frmd8, Ftsj3, Furin,
Fxr2, G6pc3, Gadd45gip1, Galnt2, Galnt2l, Gart, Gas2l1, Gatad2a, Gatd1, Gcn1, Gfod2, Gipc1, Git1, Glyr1, Gmeb2, Gna11, Gna12, Gnb2, Golga3, Gorasp1, Gosr2, Gpaa1, Gpat4, Gpatch4, Gpc1,
Gpr137, Gps1, Gpx1, Grb2, Grina, Grk6, Grwd1, Gsk3a, Gtf2f1, Gtf3a, Gtf3c1, Gtpbp6, Guk1, Gys1, H13, H2ax, Hars1, Hcfc1, Hdac4, Hdhd5, Heatr1, Helz2, Hes6, Hgh1, Hgs,
Hira, Hmg20b, Hnrnpa0, Hnrnpab, Hnrnpm, Homer3, Hps1, Hras, Hspa4, Hspbp1, Ifitm1, Ifitm2, Ifitm3, Ifitm6, Ifitm7, Ifrd2, Ikbkg, Ilf3, Ilrun, Imp4, Impdh1, Impdh2, Inf2, Ino80, Inpp5e,
Ints1, Ints15, Ints5, Ip6k1, Ipo13, Ipo9, Irak1, Irf2bp1, Irf2bpl, Itpk1, Jmjd4, Jmjd8, Josd2, Katnb1, Kctd15, Kctd17, Kctd2, Kctd5, Khsrp, Kif1c, Klc2, Klf16, Klhl25, Kmt2b, Kpna6,
Kri1, Kxd1, Lage3, Letm1, Limk1, Lman2, Lmbrd1, Lmnb2, Lonp1, Lrfn3, Lrfn4, Lrp10, Lrp3, Lrrc14, Lrrc41, Lrrc47, Lrrc59, Lrrc8a, Lrwd1, Ltbr, Ltv1, Lypla2, Lyplal1, Lztr1, Maea,
Map1s, Map2k2, Map2k7, Map3k10, Map3k11, Map4, Map7d1, Mapk7, Mapkap1, Mark2, Maz, Mbd1, Mbd3, Mcoln1, Mcrip1, Med15, Med16, Med19, Med22, Med24, Mettl1, Mfsd12, Mgat1, Mgat2, Mgrn1,
Micall1, Micall2, Mier2, Mif, Mlf2, Mllt1, Mlxip, Mmp15, Mob3a, Mon1a, Mon1b, Mpg, Mpv17l2, Mrm1, Mrpl12, Mrpl20, Mrpl24, Mrpl28, Mrpl36, Mrpl4, Mrps12, Mrps15, Mrps17, Mrtfa, Mrto4,
Mta1, Mtg2, Mtln, Mtor, Mus81, Mybbp1a, Myo9b, Mypop, Naa10, Nacc1, Nacc2, Nadk, Nat10, Ncdn, Ncln, Ncoa5, Ncor2, Ncs1, Ndst1, Nectin1, Neil2, Nelfb, Nelfe, Nf2, Nfic,
Nfkbib, Ngrn, Nhp2, Niban2, Nkiras2, Nle1, Nlgn2, Nme1, Nme2, Nmt1, Noc2l, Noc4l, Nol6, Nomo1, Nop56, Notch1, Nphp4, Nploc4, Nprl3, Nr1h2, Nrbp1, Nrsn2, Nsmf, Nsun5, Nt5c3b,
Nubp2, Nup188, Nup62, Nup88, Nutf2, Nutf2-ps1, Odf2, Ogdh, Ogfod1, Opa3, Orai2, Osbpl5, Pacs1, Pacs2, Pank4, Pcbp1, Pcnx3, Pdap1, Pdcd11, Pdcd6, Pdf, Pdrg1, Pdxp, Pef1, Pepd,
Pes1, Pex2, Pex26, Pfas, Pfdn6, Pfn1, Pgam5, Pgap6, Pgp, Phrf1, Pias4, Piezo1, Pigq, Pin1, Pin1rt1, Pinx1, Pip4k2b, Pip5k1c, Pisd, Pkd1, Plcb3, Plec, Plekhj1, Plekhm1, Plekhm2,
Plod3, Plppr2, Plxna1, Pnkp, Pno1, Pnpla6, Poc1a, Polb, Pold1, Pold2, Poldip2, Polg, Polr1a, Polr2e, Polr3d, Polr3e, Polr3h, Polrmt, Pom121, Pomgnt1, Pomgnt2, Pomt2, Por, Ppan, Ppm1f,
Ppm1g, Ppp1r12c, Ppp1r14b, Ppp1r37, Ppp2r1a, Ppp5c, Ppp6r1, Praf2, Prcc, Preb, Prelid1, Prickle3, Prkaca, Prmt1, Prpf19, Prpf31, Prr14, Prrc2a, Pskh1, Psmb5, Psmb6, Psmc3, Psmc3ip, Psmc4, Psmc5,
Psmd1, Psmd2, Psmd3, Psmd8, Psmd9, Psme3, Ptbp1, Ptdss2, Ptges2, Ptpn23, Puf60, Pus1, Pycr2, Pycr3, Pyurf, Qsox2, R3hcc1, R3hdm4, Rab11fip3, Rab1b, Rab35, Rabl6, Rad23a, Rai1, Ranbp3,
Rangap1, Raver1, Rbm15b, Rbm42, Rcc1l, Rell2, Repin1, Rexo1, Rexo4, Ric8a, Rilpl1, Rin1, Riox1, Rmnd5b, Rnaseh1, Rnf123, Rnf126, Rnf216, Rnf220, Rnf40, Rnh1, Rnpepl1, Rnps1, Rom1, Rps19bp1,
Rps6ka4, Rptor, Rpusd1, Rraga, Rrp1, Rrp1b, Rrp8, Rrp9, Rrs1, Rtl6, Ruvbl2, Sac3d1, Sae1, Samd4b, Sart1, Sbf1, Sbno2, Scaf1, Scamp2, Scamp4, Scand1, Scap, Scfd2, Scrib, Scyl1,
Sdf2l1, Sdf4, Sec13, Sec16a, Sec61a1, Selenon, Senp3, Septin9, Serpinh1, Setd1b, Sf3b3, Sf3b4, Sgta, Sh3gl1, Shc1, Shisa5, Shkbp1, Sigmar1, Sipa1l3, Sirt6, Slc25a22, Slc25a39, Slc27a4, Slc2a8, Slc35a4,
Slc35c1, Slc35e4, Slc38a10, Slc38a12, Slc38a7, Slc39a1, Slc39a13, Slc39a3, Slc48a1, Slc4a2, Slc52a2, Slc5a6, Slc9a1, Slx9, Smarca4, Smarcb1, Smarcd1, Smg5, Smg9, Smim12, Smpd4, Smyd5, Snapc2, Snf8, Snrpa,
Snx11, Snx17, Spag16, Specc1l, Sphk2, Spindoc, Spout1, Spryd3, Srcap, Srm, Srrt, Ssbp4, Ssna1, Ssrp1, St3gal2, St6galnac4, Stip1, Stk11, Stk25, Stk32c, Stk40, Strn4, Stub1, Surf4, Surf6,
Syde1, Syf2, Syvn1, Szrd1, Tada3, Taf6, Taok2, Tbc1d10b, Tbc1d13, Tbc1d9b, Tbcb, Tbl3, Tbrg4, Tcf3, Tcof1, Tead2, Tecpr2, Tesk1, Tex261, Tfe3, Tfpt, Thap4, Thop1, Tigd5, Timm13,
Timm22, Timm29, Timm44, Timm50, Tjap1, Tln1, Tlnrd1, Tm9sf1, Tm9sf4, Tmem115, Tmem127, Tmem147, Tmem150a, Tmem184b, Tmem198, Tmem201, Tmem214, Tmem250, Tmem43, Tmem94, Tnfrsf1a, Tnip2, Tnpo2, Tnrc18, Tollip,
Tomm40, Tomm40l, Tpd52l2, Tpgs1, Tpra1, Traf3, Traf7, Trappc14, Trim11, Trim28, Trim47, Trim8, Trir, Trmt1, Trmt61a, Trub2, Tsen34, Tspan17, Tsr1, Tsr3, Tssc4, Ttc38, Ttl, Ttll11, Ttll12,
Tubg1, Tufm, Tusc1, Tusc2, Twnk, Txlna, U2af2, Uba1, Ubald1, Ube2i, Ube2j2, Ube2l3, Ube2m, Ube3c, Ubfd1, Ubiad1, Ubqln4, Ucp3, Ufsp1, Uimc1, Unc45a, Upf1, Urb1, Urb2, Urgcp,
Urm1, Usb1, Usp5, Utp4, Vac14, Vars1, Vcp, Vps16, Vps37c, Wdr13, Wdr18, Wdr24, Wdr3, Wdr4, Wdr46, Wdr5, Wdr55, Whr1, Wrap53, Ydjc, Yif1a, Yipf2, Ykt6, Zbed4, Zbtb17,
Zbtb42, Zbtb45, Zbtb47, Zbtb7a, Zc3h18, Zc3h3, Zc3h7b, Zdhhc16, Zdhhc24, Zdhhc8, Zfat, Zfp105, Zfp142, Zfp219, Zfp277, Zfp319, Zfp41, Zfp428, Zfp513, Zfp553, Zfp574, Zfp579, Zfp580, Zfp592, Zfp598,
Zfp628, Zfp629, Zfp653, Zfp668, Zfp672, Zfp746, Zfp764, Zfp764l1, Zfp768, Zfp777, Zfp787, Zfp865, Zgpat, Zmiz1, Zmynd19, Znhit2, Znrd2, Zpr1, Zswim8

Transcription factor: Wiz (widely-interspaced zinc finger motifs)
